down HS+LS 3min LPS vs ctrl RAW264.7 macrophage (Mouse) [20222745]
Mus musculus, Enrichr library SILAC Phosphoproteomics

Study: PMID:20222745
Set type: proteins whose phosphorylation changes after a perturbation
Resource: http://amp.pharm.mssm.edu/lib/keacommandline.jsp

Genes (65):
- Mapk3 (mitogen-activated protein kinase 3)
- Hsp90aa1 (heat shock protein 90, alpha (cytosolic), class A member 1)
- Hck (Hck proto-oncogene, Src family tyrosine kinase)
- Mapk8 (mitogen-activated protein kinase 8)
- Ripk2 (receptor (TNFRSF)-interacting serine-threonine kinase 2)
- Aak1 (AP2 associated kinase 1)
- Cdk7 (cyclin dependent kinase 7)
- Aff4 (AF4/FMR2 family, member 4)
- Septin2
- G3bp1 (G3BP stress granule assembly factor 1)
- Stk3 (serine/threonine kinase 3)
- Camk2d (calcium/calmodulin-dependent protein kinase II, delta)
- Pak4 (p21 (RAC1) activated kinase 4)
- Myo9b (myosin IXb)
- Atxn2l (ataxin 2-like)
- Scamp3 (secretory carrier membrane protein 3)
- Ap2a1 (adaptor-related protein complex 2, alpha 1 subunit)
- Cltc (clathrin heavy chain)
- Pdxk (pyridoxal (pyridoxine, vitamin B6) kinase)
- Raly (hnRNP-associated with lethal yellow)
- Ccnc (cyclin C)
- Rpl4 (ribosomal protein L4)
- Sqstm1 (sequestosome 1)
- Eef1d (eukaryotic translation elongation factor 1 delta)
- Hsp90ab1 (heat shock protein 90 alpha (cytosolic), class B member 1)
- Mapk14 (mitogen-activated protein kinase 14)
- Anapc1 (anaphase promoting complex subunit 1)
- Cdk2 (cyclin dependent kinase 2)
- Gsk3b (glycogen synthase kinase 3 beta)
- Tcp1 (t-complex protein 1)
- CDC2
- Ivns1abp (influenza virus NS1A binding protein)
- Clta (clathrin light chain A)
- Map3k20 (mitogen-activated protein kinase kinase kinase 20)
- Acly (ATP citrate lyase)
- Dync1li1 (dynein cytoplasmic 1 light intermediate chain 1)
- Pik3c3 (phosphatidylinositol 3-kinase catalytic subunit type 3)
- Rplp2 (ribosomal protein lateral stalk subunit P2)
- Tlk1 (tousled-like kinase 1)
- Bmp2k (BMP2 inducible kinase)
- Prkab2 (protein kinase, AMP-activated, beta 2 non-catalytic subunit)
- Prkcd (protein kinase C, delta)
- Pla2g4a (phospholipase A2, group IVA (cytosolic, calcium-dependent))
- Melk (maternal embryonic leucine zipper kinase)
- Dck (deoxycytidine kinase)
- Strip1 (striatin interacting protein 1)
- Whr1 (winged helix repair factor 1)
- Mybbp1a (MYB binding protein (P160) 1a)
- Cdk12 (cyclin dependent kinase 12)
- Prkab1 (protein kinase, AMP-activated, beta 1 non-catalytic subunit)
- Map3k2 (mitogen-activated protein kinase kinase kinase 2)
- Rplp1 (ribosomal protein lateral stalk subunit P1)
- Csnk2b (casein kinase 2, beta polypeptide)
- Eef1b2 (eukaryotic translation elongation factor 1 beta 2)
- Hdac1 (histone deacetylase 1)
- Dyrk1a (dual-specificity tyrosine phosphorylation regulated kinase 1a)
- Rpl14 (ribosomal protein L14)
- Rps3 (ribosomal protein S3)
- Ccne1 (cyclin E1)
- Arhgef7 (Rho guanine nucleotide exchange factor)
- Ikbke (inhibitor of kappaB kinase epsilon)
- Srrm2 (serine/arginine repetitive matrix 2)
- Sec61b (SEC61 translocon subunit beta)
- Gigyf2 (GRB10 interacting GYF protein 2)
- Cdk16 (cyclin dependent kinase 16)
